ATF3 (activating transcription factor 3)
Homo sapiens, ChEA3 tissue library, cervix

Content: genes co-expressed with the factor in samples of this tissue

Co-expressed genes (300):
RP11-288K12.1, NR4A1, KRT17P1, FOSB, RP11-342F17.1, AKR7A2P1, TRA2B, DUSP1, KRT17P2, ZC3H12A, RP11-253M7.3, NFE2L3, FOS, VMP1, MCL1, EGR1, CTD-2522E6.4, CCN1, DUSP5, SRSF6, CSRP1, NCOA7, RP11-452G18.1, EIF1, GSTM3P2,
WDR82P2, RP1-224A6.8, NR4A3, PPP1R10, ZCCHC8, RP5-979D14.1, SLFNL1, LRRC41, MED17, TYRO3P, NRDE2, PRSS12, GABPB1, ANGPTL7, SLC20A1, YBX3, AP000769.1, GAPDHP51, ZNF7, GPR179, PCF11, BBS5, ERVFRD-1, UBE2V2P4, DHRS2,
GGCX, AC010240.2, CCN2, RP11-2H8.4, SPRYD4, TOP3A, CES3, AC018463.4, MTO1, PPRC1, MIDEAS, EIF4A1P8, RP11-497H16.5, PPP1R26P1, AC007679.4, SLC38A2, KLF4P1, AP000563.2, RP11-113K21.1, ORM2, RP11-365D9.1, DUTP2, GOSR1, TMEM44, KNOP1P2,
AEN, RP11-22B10.3, SLC25A6P3, PRMT1P1, RPL7L1P2, RP11-829H16.5, KLF2, WEE1, AACS, LONRF3, P2RX5-TAX1BP3, HNRNPMP1, CSRNP1, SLC10A1, RP11-180P8.4, LAMC3, PSMD10P1, TBC1D10C, RP11-224O19.4, SAMD11P1, TPST2P1, RP11-474L11.5, RP11-39E3.5, BMP2, POLR2J2,
RPL12P31, RP11-468E2.2, SMG1P4, NCAPGP1, CYCSP2, SNRPCP4, CHP2, SFXN2, MARK2P8, TMPRSS9, NABP1, C11orf40, KANSL2, ZXDC, UBE2V2P3, RBPMSLP, ERVW-1, WDR55, ETF1P2, ORC6, ZBTB12BP, CARS1, RP11-680G24.4, PDE12, CFAP69,
GNL3L, RP11-392O18.2, KCNJ12, SMG1P3, EPPK1, RP11-30L15.4, PLEKHG2, BRD2, YY1P1, KNDC1, ZNF471, MYO19, LRRC37A4P, RP1-261D10.1, DPRXP5, RP11-39E3.4, CFAP100, TRNT1, RP11-1H8.1, LTO1, OPHN1, CHRFAM7A, RPSAP51, RP11-472I20.6, CHRD,
RP11-63K6.1, THADA, PHLPP2, FGF13, SZT2, ZFAND5, CICP5, NANOGP10, TSSK4, INTS6, FAM86C2P, BEST1, RP11-115A14.1, MAP3K15, RP11-526D8.11, RP13-39P12.2, RP11-94P14.1, NDUFB5P2, KSR1, RP3-363L9.1, RP11-592P9.3, SMG1P2, DDX18P1, RP11-680L20.1, RP11-674I16.1,
SNX5, SECISBP2, RP11-295B17.6, SARM1, FAM86B3P, EXOSC6, RP11-176H8.1, RPS16P5, ZNF324, SLC22A5, LDLR, FNTAP1, C2CD3, ESYT3, VDAC1P4, SLC12A7, DOC2A, INTU, MARK3P1, YAF2, RP11-632K20.7, IER2, RYKP1, SPG11, PCDHA4,
AC004813.1, SLC27A1, CHRNA7, KRT18P15, MORN1, SRSF7, IFIT1P1, RBM22P1, NIFKP9, POLR2J3, POU5F2, EIF5P2, TUBB4BP2, RP11-98J23.1, ZNF79, NSUN4, JUN, RP4-566D2.1, ZSCAN25, RPL23AP40, ZNF562, RAD51D, ENOSF1, RP11-109P14.8, RP11-974F13.5,
VPS26BP1, FBXL12, RP11-757C15.4, USP36, SFRP5, FAM228B, EID3, COL27A1, MED9, RP11-172F4.2, RP5-1115A15.2, RP11-767L7.1, TOGARAM2, RRP12, G6PC1, AC002984.2, WDR62, AGO3, ABCA3, DDX18P5, NDUFB4P2, MUS81, YRDCP1, TIGD1, TANC1,
ZNF335, RCC2P4, AL356585.1, AL356585.2, CCNL1, RP3-339A18.3, ACTL9, RGPD5, APOL4, MTHFD1L, ARHGAP11B, POU5F1P4, HSPD1P11, CLN5, DUSP2, RP11-211A18.2, CHD5, TMEM212, IGF1R, KCNJ14, MICAL3, KRT8P39, SPTBN2, ALG1L13P, SEH1L,
UNC80, NXNL2, PHB1P19, GAPDHP39, WHAMMP3, HSPE1P27, HIF1AN, CTPS1, C12orf76, ARFGAP2, GAPDHP61, TAS2R18P, RP1-154J13.3, POLE, GADL1, ARID1B, TMEM182, CA4, ZNF446, RP11-483M24.2, ZNF16, TRAPPC9, AC109344.1, RP11-104C4.4, RP11-180P8.5
